Organism: Homo sapiens
Source: miEAA, miRTarBase mature

microRNAs (2):
hsa-miR-615-3p, hsa-miR-193b-3p

microRNA set: ATP13A2
